# GOBP_LYMPHOCYTE_COSTIMULATION

Organism: Homo sapiens
Source: MSigDB 2026.2.Hs, GO biological process

lymphocyte costimulation

Members (40):
- AKT1 (AKT serine/threonine kinase 1)
- CARD11 (caspase recruitment domain family member 11)
- CAV1 (caveolin 1)
- CCL19 (C-C motif chemokine ligand 19)
- CCL21 (C-C motif chemokine ligand 21)
- CCR7 (C-C motif chemokine receptor 7)
- CD160 (CD160 molecule)
- CD24 (CD24 molecule)
- CD274 (CD274 molecule)
- CD28 (CD28 molecule)
- CD320 (CD320 molecule)
- CD40LG (CD40 ligand)
- CD5 (CD5 molecule)
- CD80 (CD80 molecule)
- CD81 (CD81 molecule)
- CSK (C-terminal Src kinase)
- DPP4 (dipeptidyl peptidase 4)
- FYN (FYN proto-oncogene, Src family tyrosine kinase)
- HHLA2 (HHLA2 member of B7 family)
- ICOS (inducible T cell costimulator)
- KLRC4-KLRK1 (KLRC4-KLRK1 readthrough)
- KLRK1 (killer cell lectin like receptor K1)
- LCK (LCK proto-oncogene, Src family tyrosine kinase)
- LILRB2 (leukocyte immunoglobulin like receptor B2)
- LILRB4 (leukocyte immunoglobulin like receptor B4)
- LYN (LYN proto-oncogene, Src family tyrosine kinase)
- MAP3K8 (mitogen-activated protein kinase kinase kinase 8)
- MTOR (mechanistic target of rapamycin kinase)
- PDPK1 (3-phosphoinositide dependent protein kinase 1)
- PIK3CD (phosphatidylinositol-4,5-bisphosphate 3-kinase catalytic subunit delta)
- PTPN11 (protein tyrosine phosphatase non-receptor type 11)
- PTPN6 (protein tyrosine phosphatase non-receptor type 6)
- SRC (SRC proto-oncogene, non-receptor tyrosine kinase)
- TMIGD2 (transmembrane and immunoglobulin domain containing 2)
- TNFRSF13C (TNF receptor superfamily member 13C)
- TNFRSF14 (TNF receptor superfamily member 14)
- TNFSF14 (TNF superfamily member 14)
- TNFSF4 (TNF superfamily member 4)
- VAV1 (vav guanine nucleotide exchange factor 1)
- YES1 (YES proto-oncogene 1, Src family tyrosine kinase)

Exact source: GO:0031294
